developmental and epileptic encephalopathy 68
Rattus norvegicus, Alliance of Genome Resources disease annotations

A developmental and epileptic encephalopathy characterized by progressive development of seizures starting in infancy, developmental delay, axial hypotonia, spasticity of the limbs, clonus, and cortical atrophy that has material basis in homozygous or compound heterozygous mutation in the TRAK1 gene on chromosome 3p22.1.

Identifier: DOID:0112204
Synonyms: DEE68; early infantile epileptic encephalopathy 68; EIEE68; TRAK1-RELATED CONDITION
Parent terms: is a early infantile epileptic encephalopathy; is a autosomal recessive disease; is a developmental and epileptic encephalopathy
Evidence codes: IEA electronic annotation

Associated genes (3):
- Hap1 (huntingtin-associated protein 1): implicated via orthology, IEA based on trak-1 (Cel)
- Trak1 (trafficking kinesin protein 1): implicated via orthology, IEA based on TRAK1 (Hsa), trak-1 (Cel)
- Trak2 (trafficking kinesin protein 2): implicated via orthology, IEA based on trak-1 (Cel)
